Organism: Caenorhabditis elegans
Source: WormEnrichr library Anatomic Associations WormBase 2018
Set type: genes associated with an anatomical structure

Genes (16):
cho-1, dop-5, magi-1, pbo-5, pdfr-1, plc-1, rig-6, riok-1, sra-11, syg-1, top-1, unc-17, unc-47, unc-6, unc-7, unc-9

Set: RIF(WBbt:0006835)
